Regulation of DNA Biosynthetic Process (GO:2000278)
Homo sapiens, Enrichr library GO Biological Process 2026

Set type: genes annotated to a Gene Ontology biological process
Resource: http://www.geneontology.org/

Genes (27):
SMG5, FGFR4, JADE2, ATM, PDGFRB, SMG6, FGF2, ANKRD1, MEAF6, PDGFB, JADE1, HGF, TOM1L1, CDKN1A, ING4, PDGFA, TNKS, TERF2, JADE3, SMOC2, DACH1, ING5, VEGFA, NIBAN2, PRKD2,
POT1, KAT7
